UHRF1 (ubiquitin like with PHD and ring finger domains 1)
Homo sapiens, TFLink, small- and large-scale evidence

Targets (5):
ABCB1, PPARG, RB1, TOP2A, VEGFA
